Organism: Mus musculus
Source: Mouse Genome Informatics, Mammalian Phenotype annotations of single-gene genotypes

Genes whose perturbation gives this phenotype (11):
- Cmya5 (cardiomyopathy associated 5): Cmya5<tm1Cap>/Cmya5<tm1Cap> PMID:34037836
- Pcdh9 (protocadherin 9): Pcdh9<tm1Mjhk>/Pcdh9<tm1Mjhk> PMID:25802080; Pcdh9<tm1Mjhk>/Pcdh9<+> PMID:25802080
- Pcm1 (pericentriolar material 1): Pcm1<tm1Asaw>/Pcm1<+> PMID:25697395
- Phf6 (PHD finger protein 6): Phf6<em1Azbi>/Y PMID:30403997
- Sctr (secretin receptor): Sctr<tm1Brd>/Sctr<tm1Brd> PMID:17008357
- Shank3 (SH3 and multiple ankyrin repeat domains 3): Shank3<tm2Cmpl>/Shank3<+> PMID:27492494; Shank3<tm2Cmpl>/Shank3<tm2Cmpl> PMID:27492494
- Slc9a9 (solute carrier family 9 (sodium/hydrogen exchanger), member 9): Slc9a9<tm2d(KOMP)Wtsi>/Slc9a9<tm2d(KOMP)Wtsi> PMID:29362376
- Src (src proto-oncogene, non-receptor tyrosine kinase): Src<inl>/Src<inl> PMID:26464974
- Tmprss9 (transmembrane protease, serine 9): Tmprss9<tm1.3Hzo>/Tmprss9<tm1.3Hzo> PMID:31943016
- Trappc9 (trafficking protein particle complex 9): Trappc9<tm1a(EUCOMM)Wtsi>/Trappc9<tm1a(EUCOMM)Wtsi> PMID:32877400; Trappc9<tm1a(EUCOMM)Wtsi>/Trappc9<+> PMID:32877400
- Wdr45 (WD repeat domain 45): Wdr45<em1Wrst>/Y PMID:34043061

Further genes annotated to more specific terms (7):
- Chmp4c (charged multivesicular body protein 4C)
- Adnp (activity-dependent neuroprotective protein)
- Hnrnph2 (heterogeneous nuclear ribonucleoprotein H2)
- Frrs1l (ferric-chelate reductase 1 like)
- Gigyf1 (GRB10 interacting GYF protein 1)
- Frmd5 (FERM domain containing 5)
- Phf21b (PHD finger protein 21B)

Phenotype: abnormal social recognition
any anomaly in the ability of an individual to recognize another individual of the same species during repeated encounters
Identifier: MP:0020396
Synonyms: abnormal social memory retention
Parent terms: is a abnormal social investigation
Child terms with annotated genes: impaired social recognition (6); enhanced social recognition (1)
